Organism: Homo sapiens
Source: DisGeNET, all sources
Class: Neoplastic Process

Score below 0.1, mostly text-mined (50):
MBD2, MIR373, TP53, ADAM10, AQP1, CCND1, BCL6, MS4A1, CD79A, CTNNB1, DNMT1, DUSP1, FOXM1, GAB1, HDGF, HGF, HIF1A, HK1, IRF4, KDR, MME, MMP9, NGF, PIK3CA, PIK3CB,
PIK3CD, PIK3CG, PKM, SDC2, ADAM17, TCF4, TNF, VEGFA, WNT2, CXCR4, ADAM9, PGRMC1, SMUG1, NAT9, CPS1-IT1, SETD2, KRT20, PIWIL2, PRR11, SLC38A1, MINDY4, PWWP3A, MACC1, MALAT1, MIR204

Disease: Klatskin Tumor
UMLS: C0206702
